Organism: Homo sapiens
Source: Probes & Drugs

Targets (7):
- AMPC: biochemical pActivity 4.68
- CCKAR (cholecystokinin A receptor): antagonist
- CCKBR (cholecystokinin B receptor): antagonist; drug target
- KMT2A (lysine methyltransferase 2A): biochemical pActivity 4.8
- LMNA (lamin A/C): biochemical pActivity 6.3
- MEN1 (menin 1): biochemical pActivity 4.8
- NFO: biochemical pActivity 4.85

Compound: PROGLUMIDE
